GO term: olfactory receptor binding
Species: Rattus norvegicus
Database: Gene Ontology annotations
Description: Binding to an olfactory receptor.
Identifier: GO:0031849
Parent terms: is a G protein-coupled receptor binding
Aspect: molecular function
Evidence codes: IBA biological aspect of ancestor; IEA electronic annotation; ISO sequence orthology

Genes annotated directly (4):
- Reep1 (receptor accessory protein 1): enables, ISO
- Rtp3 (receptor (chemosensory) transporter protein 3): enables, IBA
- Rtp1 (receptor (chemosensory) transporter protein 1): enables, IBA; IEA; ISO
- Rtp2 (receptor (chemosensory) transporter protein 2): enables, IBA; IEA; ISO
